PMC4309667-emmm0007-0042-sd8.xls-FA REDD1 DOWN-Unnamed 4
Homo sapiens, Enrichr library Rummagene signatures

Study: PMC4309667
Set type: gene sets mined from supplementary tables of open-access papers
Resource: https://rummagene.com/

Labelled down (320):
DLG2, CD8B2, MGST3, PON3, PDPN, LEFTY1, RAB28, GDPD2, MMP9, CDKL2, CCDC126, LRP4, PYCARD, COG6, CCDC27, FAM3C, MICU2, OAT, HLA-DRB5, ADAM23, HLA-DRB3, GJA1, ACLY, ABHD14B, DAGLB,
PLA2G15, NDUFS8, GPT, DCTN4, SOSTDC1, SIRPA, ZFP36L1, ILF2, SOD2, CLCN3, GORASP1, DYNLT2B, FHIT, NOTCH3, ATP5MF, IQGAP1, CIITA, HLA-DMA, KATNBL1, LSM3, TUBB2B, MYL6, HAP1, HLA-DRB1, BLOC1S5,
SUMO1, HLA-DQB1, CEP78, ALOX5AP, TTC3, JPT1, HINT3, ABTB3, PANX3, FZD10, HCAR2, RPA3, PLCH2, KRT17, PRKRA, ESRRA, CAPN10, ARHGEF4, TMPRSS7, SACK1F, FIS1, RAB8B, AACS, GSTA1, STAT1,
RB1, ACER1, KRT79, MSMO1, HEBP2, FFAR2, NTAN1, NAV1, ACAD9, LBR, MYADM, THY1, CORO1A, EPN2, ALAD, COQ2, HYCC2, COP1, DNAJC19, IFI27L2, CETN3, ARHGEF19, ABR, GSTM1, RPL39,
DYNLT3, UBA7, RPL38, CAPN5, SPRED1, GSTA3, RGS9BP, ZC3H12D, H2AZ1, FAHD1, HEMK1, UFSP1, EVI2A, CTU1, GNAI2, PTN, TSPAN7, SLIRP, USP20, PSMB10, EIF2AK2, TNFRSF18, TYROBP, NXT1, SS18,
HLA-DQA1, CFAP57, ACSS2, SECTM1, EML1, EPHX2, SCP2, VIM, GATA3, RPL31, ARPC1B, TMEM254, IRF9, HLA-DQA2, ADGRE1, PAIP2B, MICOS13, MAGOH, TNFAIP8, KCTD12, PRXL2B, PSAT1, GRHPR, COL16A1, DPPA5,
AR, SSNA1, NDUFV2, SSBP3, C2, MOXD1, SVOPL, COL7A1, MRPS16, RPS16, HAVCR2, IFI27L1, ELL3, TECR, DAB1, NDUFB5, SMIM1, FLG2, IGSF9, COMMD5, ERG28, HLA-DMB, HIGD2B, NT5E, ACBD4,
TRIB2, PRDX4, FRK, HIGD2A, TEX261, IFI27, PPIL3, SPINK4, ABI3, RHOU, DSTN, SCRN2, GSTA2, LMO4, SDR16C5, PAFAH1B3, HDAC3, CD74, NCEH1, FAM111A, SH3RF2, PSMB9, SFRP1, HLA-DQB2, FKBP9,
PRDX2, TFRC, PIP4K2B, CX3CL1, MAOB, ARSB, IL15, MCM4, HLA-DRB4, CD8B, ITPRID2, COTL1, THBS2, NKD2, ITGB5, MAN2A1, HSPE1, GBP1, DBP, CYSLTR1, GSTA5, HSP90B2P, SPCS1, MAGED2, RPS13,
SMTN, PROM2, MBNL2, LAMTOR4, PTPRS, PRKCB, RPS19, RPS3, DHCR24, IFITM3, ALOX12, CLCA2, TMEM97, VKORC1, PNPLA8, PHPT1, FDPS, IFITM2, DCXR, ERLIN2, FERMT1, GBP2, SYNGR1, TESC, FKBP4,
GSTM5, LAMP2, SORL1, TMEM126A, MMP15, SLC52A3, IRF1, ARL6IP1, PCYOX1, CXADR, COA6, TMEM109, DBI, MVD, MED30, SACM1L, LSM5, KYAT1, ITGAE, SMAD1, APOBR, ATG3, NUDT16L1, ARHGAP24, PYGL,
SELENOS, STARD4, EMP1, ANPEP, RPS27L, CCND1, DPY30, OAS1, PAOX, SQLE, TSEN34, COMMD10, TMEM205, NCF4, RAMP1, RPL12, HCAR3, RSPO3, SUCNR1, MOCOS, CD207, FLOT1, PTPN18, CDC42, KCNK13,
HS3ST6, CEP19, RAB25, TIMP3, HSP90B1, NDUFV3, GBP3, GPHA2, SNRNP25, ACAA2, ACOXL, POLR3K, HDAC2, PLCB2, IGFBP4, ARHGDIB, FA2H, THYN1, MT4, RPL23
